# SLC10A3

Organism: Homo sapiens
Source: miEAA, miRTarBase mature

microRNAs (56):
- hsa-let-7b-5p
- hsa-let-7c-5p
- hsa-miR-122-5p
- hsa-miR-1237-5p
- hsa-miR-1290
- hsa-miR-130a-3p
- hsa-miR-130b-3p
- hsa-miR-146a-5p
- hsa-miR-146b-5p
- hsa-miR-153-3p
- hsa-miR-185-3p
- hsa-miR-1909-5p
- hsa-miR-26b-5p
- hsa-miR-301a-3p
- hsa-miR-301b-3p
- hsa-miR-3151-5p
- hsa-miR-3165
- hsa-miR-3167
- hsa-miR-3666
- hsa-miR-4283
- hsa-miR-4295
- hsa-miR-4303
- hsa-miR-4447
- hsa-miR-4472
- hsa-miR-4488
- hsa-miR-4489
- hsa-miR-4492
- hsa-miR-4498
- hsa-miR-4502
- hsa-miR-4505
- hsa-miR-454-3p
- hsa-miR-4656
- hsa-miR-4671-3p
- hsa-miR-4682
- hsa-miR-4697-5p
- hsa-miR-4731-5p
- hsa-miR-4762-3p
- hsa-miR-491-5p
- hsa-miR-5001-5p
- hsa-miR-504-3p
- hsa-miR-574-5p
- hsa-miR-5787
- hsa-miR-589-5p
- hsa-miR-6076
- hsa-miR-6742-5p
- hsa-miR-6796-5p
- hsa-miR-6797-3p
- hsa-miR-6846-5p
- hsa-miR-6848-5p
- hsa-miR-6880-5p
- hsa-miR-7153-5p
- hsa-miR-762
- hsa-miR-8071
- hsa-miR-8075
- hsa-miR-876-5p
- hsa-miR-9-5p
